Phenotype: erythruria
Species: Mus musculus
Database: Mouse Genome Informatics, Mammalian Phenotype annotations of single-gene genotypes
Description: passage of red colored urine
Identifier: MP:0011414
Synonyms: red urine; reddish colored urine; reddish coloured urine
Parent terms: is a abnormal urine color

Genes whose perturbation gives this phenotype (2):
- Hmbs (hydroxymethylbilane synthase): Hmbs<tm2Uam>/Hmbs<tm3Uam> PMID:8563760
- Uros (uroporphyrinogen III synthase): Uros<tm1Cged>/Uros<tm1Cged> PMID:16314073
